PIM1 (Pim-1 proto-oncogene, serine/threonine kinase)
Homo sapiens, KEA3, PhosphoNetworks.rawKSI library

Content: substrates found on protein microarrays (PhosphoNetworks)

Substrates (52):
- ABI2 (abl interactor 2)
- ASAP3 (ArfGAP with SH3 domain, ankyrin repeat and PH domain 3)
- ATF6 (activating transcription factor 6)
- BFAR (bifunctional apoptosis regulator)
- CHGB (chromogranin B)
- CNOT10 (CCR4-NOT transcription complex subunit 10)
- CSDC2 (cold shock domain containing C2)
- CSDE1 (cold shock domain containing E1)
- CSRP1 (cysteine and glycine rich protein 1)
- CSRP3 (cysteine and glycine rich protein 3)
- CTTN (cortactin)
- EIF2AK2 (eukaryotic translation initiation factor 2 alpha kinase 2)
- EIF4B (eukaryotic translation initiation factor 4B)
- EP400 (E1A binding protein p400)
- FAM110D (family with sequence similarity 110 member D)
- GPBP1L1 (GC-rich promoter binding protein 1 like 1)
- HCLS1 (hematopoietic cell-specific Lyn substrate 1)
- HLCS (holocarboxylase synthetase)
- KHDC4 (KH domain containing 4, pre-mRNA splicing factor)
- LRRFIP1 (LRR binding FLII interacting protein 1)
- LZTFL1 (leucine zipper transcription factor like 1)
- MDM4 (MDM4 regulator of p53)
- MTA1 (metastasis associated 1)
- MYRF (myelin regulatory factor)
- NAP1L1 (nucleosome assembly protein 1 like 1)
- NEUROD1 (neuronal differentiation 1)
- NFATC4 (nuclear factor of activated T cells 4)
- OTUD7B (OTU deubiquitinase 7B)
- PAGE4 (PAGE family member 4)
- PLG (plasminogen)
- POP7 (POP7 ribonuclease P/MRP subunit)
- PRKAR1A (protein kinase cAMP-dependent type I regulatory subunit alpha)
- RAD23B (RAD23 nucleotide excision repair protein B)
- RAP1A (RAP1A, member of RAS oncogene family)
- RBM17 (RNA binding motif protein 17)
- RUVBL2 (RuvB like AAA ATPase 2)
- RXRG (retinoid X receptor gamma)
- SFMBT1 (Scm like with four mbt domains 1)
- SNRNP70 (small nuclear ribonucleoprotein U1 subunit 70)
- SNUPN (snurportin 1)
- SOX10 (SRY-box transcription factor 10)
- SP100 (SP100 nuclear body protein)
- SSBP4 (single stranded DNA binding protein 4)
- TERF2IP (TERF2 interacting protein)
- TOX (thymocyte selection associated high mobility group box)
- TRIM26 (tripartite motif containing 26)
- TSC22D3 (TSC22 domain family member 3)
- UBXN1 (UBX domain protein 1)
- VHL (von Hippel-Lindau tumor suppressor)
- ZHX1 (zinc fingers and homeoboxes 1)
- ZNF221 (zinc finger protein 221)
- ZYX (zyxin)
